FOXO3 (forkhead box O3)
Homo sapiens, ChEA3, GTEx co-expression library

Content: the 300 genes whose expression follows the factor's most closely across GTEx samples

Co-expressed genes (300):
ZBTB16, ARID5B, FOXO1, KLF9, FKBP5, MED13L, SESN1, ZFAND5, STAG1, ZBTB8A, ARRDC2, CAPN7, PIK3CA, SEC24B, TSC22D3, HBP1, WDR70, KLF15, WHAMM, FOXN3, MKLN1, PDK4, TBX15, FOXJ2, HOXC-AS1,
SLC7A6, TBC1D15, ATOSA, SMAD4, SLC19A2, ZNF343, KDM7A, HOXC9, MID2, NAF1, PTPN14, LAMC1-AS1, RPS6KB1, ZNF791, ROCK2, CDYL, HIPK3, PIK3R1, FOXJ3, PNRC1, NFIC, MED13, FBXL3, MEF2D, SETD7,
FHIP2A, ZRANB1, NRIP1, NODAL, ARNT, INO80, MCPH1, TTC21B, MAP4K3, CLIP1, EPC2, AP4E1, EXOC8, ABRAXAS1, MT1X, HECTD1, ADPRM, MAVS, IRS2, PUM1, BFAR, SYF2, PTPA, DDI2, MMGT1,
ABCB8, HOXC10, WTAP, PPM1B, IFT27, RIC1, DHX29, CDKAL1, SLC7A2, ZNF383, DHX36, EGLN1, MBNL1, ECPAS, DIAPH2, USP24, CEP68, UACA, ZFHX3, SAV1, PHF20, PPP6C, ZXDC, CNBP, MYNN,
ZNF16, JAK1, FEM1B, COPS2, LATS2, ATF7, GALNT15, NUDT16L1, USP53, ERRFI1, SUN2, AASS, RIF1, SLC7A8, DYM, SMG1, CALCOCO2, ASH1L, SMG1P5, SPEN, LAMA2, DENND6A, ACVR2B-AS1, EEPD1, AFF1,
CALCOCO1, PPP3CC, EIF4EBP2, RRN3, SPSB1, TATDN1, XRN1, TAF3, TRIM63, SMYD4, TMEM170A, MITF, JADE1, LINC02242, PSME3IP1, DDX19A, PRXL2C, USP39, GEMIN5, B3GALNT2, PER1, UBE4A, RRP15, KLHL21, LINC01376,
SNX13, SIRT1, DDX59, KANSL2, NEDD4, CDC5L, ARMC8, AMOTL1, EIF3A, RNF217, NGDN, USO1, TGFBR3, RAB12, CFAP20, BRF2, PCGF6, ATP5IF1, TMEM43, KDM3B, FGD4, FBXO32, FHL3, CRNKL1, UCP3,
TTC33, ZC3H7A, CEBPZ, USF3, HSBP1, SMG1P3, YBX3, DESI1, RSL1D1, COPE, LINC00222, DDX46, ZSCAN21, PRKAB2, LGR5, PRXL2B, TBC1D23, THRAP3, SOX13, IP6K3, EEA1, EIF3C, OPTN, NSMCE2, SCAF8,
LSM4, SHPRH, RICTOR, KPNA1, CNOT12, WIPI1, IMMP2L, RAMP2-AS1, MLF2, CREBBP, CHMP1B, FBXL4, IQCH-AS1, ANKRD28, ZFX, OSBPL9, ICE1, BICC1, CLTCL1, ABHD10, KRR1, TOB2, ITIH6, MAP1LC3C, EVC2,
POLR3E, RBMS3, TRIM52-AS1, CHD9, ARID1B, PLEKHF1, AKAP8, CUL4A, FBXO42, NFIL3, PRDX5, ARIH1, C1orf21, EIPR1, CWF19L2, PHC3, TANGO6, LTN1, CDC37L1, NOP14, ANO6, KCTD9, SNORA31B, EPC1, CLIP4,
YPEL2, ABRAXAS2, HYKK, IPO7, MAML2, NUP133, SIX4, PM20D2, KLHL41, HOXA7, TNKS2, BMAL1, KLHL30, RYR1, SETBP1, SMNDC1, TTF1, TEAD1, CBLB, SNW1, NFX1, ATF1, ADCY9, TANK, CBLL1,
PRPF18, KANSL1L, KLHL24, PVRIG, KLF6, KLHL20, ZNF7, ZNF70, PLAA, SFXN1, ANKRD13C, RNF169, NIPSNAP1, FNIP1, RINT1, VIT, USP38, COX6A1, CBX5, JAK2, FTX, LINC02035, RAD23A, HOXC-AS2, UBE3A
